# Infarction

Organism: Homo sapiens
Source: DisGeNET, all sources
Class: Pathologic Function

Score 0.3 or more (2):
CSF3, PRL

Score 0.1 to 0.3 (4):
EPAS1, HIF1A, NOTCH3, POLR2A

Score below 0.1, mostly text-mined (9):
- AGT (angiotensinogen)
- PDE4D (phosphodiesterase 4D)
- CYBA (cytochrome b-245 alpha chain)
- ITGB3 (integrin subunit beta 3)
- LTA (lymphotoxin alpha)
- MTHFR (methylenetetrahydrofolate reductase)
- NOS3 (nitric oxide synthase 3)
- TNF (tumor necrosis factor)
- MYOCD (myocardin)

UMLS: C0021308
